Gene set: PMC10177184__F7
Species: Homo sapiens
Database: Harmonizome dataset PFOCR Pathway Figure Associations 2024
Description: Evolutionary chart of human molecular pathway of EGFR signaling (A), Notch (B), and Hedgehog (C) pathways (Pathway Figure Optical Character Recognition, )
Study: PMC10177184
Link: https://pfocr.wikipathways.org/figures/PMC10177184__F7.html
Set type: pathway
Association: protein-pathway associations extracted from figures in published literature
Measurement: association by literature curation

Genes (26):
- CDH1 (cadherin 1)
- JAK2 (Janus kinase 2)
- EGF (epidermal growth factor)
- MAP2K1 (mitogen-activated protein kinase kinase 1)
- DOK2 (docking protein 2)
- JAK1 (Janus kinase 1)
- PTK2 (protein tyrosine kinase 2)
- SUFU (SUFU negative regulator of hedgehog signaling)
- GAB1 (GRB2 associated binding protein 1)
- MAP2 (microtubule associated protein 2)
- EGFR (epidermal growth factor receptor)
- GRB2 (growth factor receptor bound protein 2)
- USP6NL (USP6 N-terminal like)
- MAP3K1 (mitogen-activated protein kinase kinase kinase 1)
- RHO (rhodopsin)
- PAK1 (p21 (RAC1) activated kinase 1)
- MUC1 (mucin 1, cell surface associated)
- SRC (SRC proto-oncogene, non-receptor tyrosine kinase)
- PDK1 (pyruvate dehydrogenase kinase 1)
- EPS8 (EGFR pathway substrate 8, signaling adaptor)
- MAP7 (microtubule associated protein 7)
- RAC1 (Rac family small GTPase 1)
- SMO (smoothened, frizzled class receptor)
- ELK1 (ETS transcription factor ELK1)
- CSK (C-terminal Src kinase)
- CBL (Cbl proto-oncogene)
